# Pregnenolone biosynthesis

Organism: Rattus norvegicus
Source: Reactome, Enrichment Map gene sets
Note: members projected from human orthologs

Genes (12):
Fdx2 Tspo Stard4 Tspoap1 Cyp11a1 Star Stard3 Fdx1 Stard3nl Fdxr Stard6 Akr1b1

Identifier: 10184933
